first
Homo sapiens, Harmonizome dataset GeneRIF Biological Term Annotations

Set type: biological term
Association: gene-biological term associations from literature-supported statements describing functions of genes
Measurement: association by literature curation

Genes (2956):
A2ML1, ABCA1, ABCA17P, ABCA4, ABCA7, ABCB1, ABCB11, ABCB6, ABCC1, ABCC10, ABCC2, ABCC4, ABCC6, ABCC8, ABCD1, ABCG1, ABCG2, ABHD12, ABHD5, ABL1, ABO, ACAD8, ACADM, ACE, ACE2,
ACKR3, ACP1, ACSL4, ACSM2A, ACTA1, ACTA2, ACTG1, ACTG2, ACTN1, ACTN2, ACTN4, ACTR2, ACTR3, ACVR1B, ACVR2A, ACVRL1, ACY1, ADAM10, ADAM12, ADAM28, ADAM33, ADAM8, ADAM9, ADAMTS1, ADAMTS13,
ADAMTS16, ADAMTS18, ADAMTS4, ADAMTS5, ADAMTS7, ADAMTS9, ADAMTSL4, ADAR, ADARB1, ADCY3, ADCY6, ADCY7, ADCYAP1, ADCYAP1R1, ADD1, ADGRB2, ADGRE3, ADGRE5, ADGRV1, ADH1B, ADIPOQ, ADIPOR1, ADK, ADM, ADM2,
ADORA2A, ADRA1B, ADRA2B, ADRB1, ADRB2, AFP, AGER, AGK, AGO3, AGRP, AGT, AGTR1, AGXT, AHI1, AHR, AHSG, AICDA, AIFM1, AIMP1, AIRE, AKAP10, AKAP12, AKAP7, AKAP9, AKR1C3,
AKT1, AKT2, AKT3, ALAD, ALAS1, ALAS2, ALB, ALCAM, ALDH1A1, ALDH1L1, ALDH2, ALDH3B1, ALDOB, ALG2, ALG6, ALK, ALKBH2, ALMS1, ALOX12, ALOX5, ALOX5AP, ALPI, ALPL, ALYREF, AMACR,
AMBP, AMER2, AMH, AMPD1, AMPD2, AMPD3, ANG, ANGPT1, ANGPT2, ANGPTL3, ANKH, ANKK1, ANKRD54, ANKS1B, ANP32B, ANPEP, ANTXR1, ANXA1, ANXA5, ANXA6, ANXA7, AOC3, APBB1IP, APC, APEX1,
APLN, APLNR, APOA1, APOA4, APOA5, APOB, APOBEC3G, APOE, APOH, APOL1, APOM, APOO, APP, APTX, AQP1, AQP2, AQP3, AQP4, AQP5, AR, ARF1, ARF6, ARFGAP1, ARHGEF11, ARHGEF26,
ARHGEF7, ARL15, ARL6, ARL6IP5, ARMS2, ARRB1, ARRB2, ARSA, ARX, AS3MT, ASAH1, ASAH2, ASAP3, ASIC1, ASIC2, ASPA, ASPM, ASRGL1, ATF3, ATF4, ATG16L1, ATG9A, ATM, ATP1A2, ATP1A4,
ATP1B2, ATP23, ATP2A1, ATP2A2, ATP2B2, ATP5ME, ATP6AP2, ATP6V0A4, ATP6V0D1, ATP6V1B1, ATP7A, ATP7B, ATP8B1, ATR, ATRN, ATRX, ATXN10, ATXN2, ATXN3, AURKA, AURKB, AURKC, AVP, AVPR1A, AVPR1B,
AVPR2, AXIN2, AXL, AZU1, B2M, B3GAT1, B3GNT1, B4GALNT2, BACE1, BACH2, BAD, BAG1, BAG2, BAG3, BAG6, BAK1, BAMBI, BANF1, BANK1, BAX, BBC3, BCAN, BCAS2, BCHE, BCKDHA,
BCKDHB, BCL11B, BCL2, BCL2A1, BCL2L1, BCL3, BCL6, BCL9, BCOR, BCR, BDKRB1, BDKRB2, BDNF, BECN1, BEST1, BFSP1, BFSP2, BGLAP, BHLHA15, BHLHE40, BHLHE41, BID, BIN1, BIRC3, BIRC5,
BIRC7, BLK, BLM, BLMH, BMAL1, BMI1, BMP15, BMP2, BMP4, BMP7, BMPR1A, BNIP3, BOK, BPIFA1, BRAF, BRCA1, BRCA2, BRD1, BSCL2, BSG, BSND, BST1, BST2, BTAF1, BTBD9,
BTC, BTG2, BTK, BUB1B, C1GALT1, C1GALT1C1, C1QA, C1QB, C1QBP, C1QTNF12, C1QTNF3, C1R, C3, C5, C5AR1, C5AR2, C9orf72, CA2, CA9, CABP1, CABP4, CACNA1A, CACNA1C, CACNA1F, CACNA1H,
CACNB2, CACYBP, CADM1, CADM3, CALCA, CALHM1, CALM1, CALR, CAMK2A, CAMK2D, CAMK2G, CAMP, CAPN3, CAPN6, CARD11, CARD8, CARMIL1, CARTPT, CASP2, CASP3, CASP8, CASP9, CASR, CAT, CATSPER1,
CAV1, CAV3, CBFA2T3, CBL, CBS, CBX7, CCAR1, CCKBR, CCL11, CCL15, CCL2, CCL20, CCL22, CCL25, CCL26, CCL28, CCL5, CCL7, CCM2, CCN2, CCNA1, CCNA2, CCND1, CCNDBP1, CCNE1,
CCNK, CCNT1, CCR10, CCR6, CCR7, CCR9, CCRL2, CD14, CD151, CD177, CD19, CD1B, CD200, CD200R1, CD209, CD226, CD24, CD247, CD27, CD274, CD34, CD36, CD4, CD40LG, CD44,
CD52, CD5L, CD63, CD69, CD70, CD72, CD74, CD80, CD81, CD82, CD83, CD86, CD8A, CD9, CD99, CDAN1, CDC25C, CDC34, CDC42, CDC45, CDC7, CDC73, CDH1, CDH13, CDH2,
CDH22, CDH5, CDHR1, CDK1, CDK20, CDK4, CDK5, CDK5R1, CDKAL1, CDKL5, CDKN1A, CDKN1B, CDKN2A, CDKN2B, CDKN2B-AS1, CDKN2C, CDT1, CDX2, CEACAM1, CEACAM3, CEACAM6, CEBPA, CEBPB, CEBPD, CEBPE,
CELF1, CEMP1, CENPT, CENPW, CEP290, CEP68, CEP70, CERKL, CERS3, CES1, CES3, CETP, CFB, CFH, CFHR1, CFHR3, CFHR4, CFI, CFL1, CFLAR, CFTR, CGA, CGB3, CHAT, CHD7,
CHEK2, CHFR, CHGA, CHI3L1, CHIT1, CHKB, CHM, CHMP1B, CHMP2B, CHMP4B, CHMP6, CHN2, CHRM2, CHRM5, CHRNA2, CHRNA3, CHRNA4, CHRNA5, CHRNA7, CHRNB2, CHRNE, CHRNG, CHST1, CHST14, CHTF18,
CHURC1, CIITA, CISD2, CIZ1, CKAP4, CKM, CKS2, CLASP2, CLCN1, CLCN2, CLCN5, CLDN1, CLDN2, CLDN3, CLDN4, CLDN5, CLDN9, CLEC11A, CLEC16A, CLEC1B, CLEC4M, CLEC9A, CLIC1, CLIP1, CLLU1,
CLN6, CLOCK, CLTRN, CLU, CMIP, CMTR1, CMTX3, CNBP, CNOT10, CNOT11, CNR1, CNR2, CNTF, CNTNAP4, COL11A1, COL11A2, COL15A1, COL18A1, COL1A1, COL1A2, COL22A1, COL2A1, COL3A1, COL4A1, COL4A3,
COL4A4, COL4A5, COL4A6, COL5A1, COL7A1, COL8A2, COMMD1, COMP, COMT, COPS5, COPS6, COQ2, CORIN, CORT, COX6C, CP, CPAP, CPB2, CPD, CPEB1, CPLX3, CPS1, CPT1A, CR1, CR2,
CRADD, CRB3, CREB1, CREBBP, CREM, CRH, CRHR1, CRISP3, CRK, CRKL, CRLF2, CRNDE, CRP, CRTC3, CRY2, CRYAA, CRYAB, CRYBA1, CRYBA4, CRYBB2, CRYBB3, CRYBG1, CRYGC, CRYGD, CRYM,
CSF1, CSF1R, CSF2, CSPG5, CSRP3, CST3, CST6, CST9, CSTB, CTAG1B, CTAG2, CTBP1, CTCFL, CTDP1, CTDSPL, CTF1, CTH, CTHRC1, CTLA4, CTNNA1, CTNNA3, CTNNB1, CTSB, CTSC, CTSD,
CTSG, CTSK, CTSL, CTSS, CTTN, CUEDC2, CUX1, CX3CL1, CX3CR1, CXADR, CXCL1, CXCL10, CXCL11, CXCL12, CXCL16, CXCL2, CXCL3, CXCL5, CXCL8, CXCL9, CXCR1, CXCR2, CXCR3, CXCR4, CXCR5,
CXCR6, CYB5A, CYB5R3, CYB5R4, CYBA, CYBB, CYBRD1, CYCS, CYGB, CYLD, CYP11A1, CYP11B2, CYP17A1, CYP19A1, CYP1A1, CYP1A2, CYP1B1, CYP21A2, CYP24A1, CYP27A1, CYP27B1, CYP2A13, CYP2A6, CYP2B6, CYP2C19,
CYP2C8, CYP2C9, CYP2D6, CYP2E1, CYP2R1, CYP3A4, CYP4F2, CYP7B1, CYSLTR1, CYTL1, DAB1, DAB2IP, DAG1, DAOA, DAPK1, DAXX, DBH, DBI, DBT, DCAF1, DCAF17, DCBLD2, DCC, DCLRE1C, DCN,
DCPS, DCTN4, DDAH1, DDAH2, DDB2, DDC, DDIT3, DDT, DDX11, DDX39B, DDX3X, DDX4, DDX42, DEAF1, DECR1, DEFA1, DEFA3, DEFB1, DERL1, DES, DGCR8, DGKH, DGUOK, DHCR24, DHCR7,
DHFR, DHX38, DHX9, DIABLO, DICER1, DIO2, DISC1, DIXDC1, DKC1, DKK1, DLG1, DLX3, DLX4, DLX5, DMBT1, DMD, DNAAF4, DNAJA1, DNAJB6, DNAJC13, DNAJC5, DNASE1, DNM2, DNMT1, DNMT3A,
DNMT3B, DNMT3L, DOCK2, DOP1B, DOT1L, DPAGT1, DPP10, DPP4, DPP8, DPP9, DPY30, DPYSL2, DRD1, DRD2, DRD3, DRD4, DRD5, DROSHA, DSG1, DSG3, DSP, DSPP, DST, DTL, DTNA,
DTNBP1, DUOXA2, DUP22Q11.2, DUSP26, DUSP3, DUSP6, DYNC1LI2, DYNLL1, DYSF, E2F1, E2F4, EAF1, EAF2, ECE1, ECE2, ECT2, EDA, EDAR, EDC4, EDN1, EEA1, EFEMP1, EFNA1, EFNA2, EFNB2,
EFNB3, EGF, EGFL7, EGFR, EGLN1, EGLN3, EGR1, EGR3, EHMT1, EIF2AK1, EIF2AK2, EIF2AK3, EIF2B4, EIF2S1, EIF4A2, EIF4E, ELANE, ELAVL1, ELF5, ELK4, ELMO3, ELMOD3, ELN, EMD, EML4,
ENG, ENO2, ENPP1, ENPP2, ENTPD1, EP300, EPAS1, EPB41, EPCAM, EPHA2, EPHB1, EPHB2, EPHB4, EPHX1, EPM2A, EPO, EPS15, ERAP1, ERBB2, ERBB3, ERBB4, ERBIN, ERCC1, ERCC2, ERCC4,
ERG, ERN1, ERO1A, ESCO1, ESR1, ESR2, ESRRB, ESRRG, ETS1, ETV1, ETV6, EVC, EWSR1, EXT1, EYA4, EYS, EZH2, EZR, F10, F11, F12, F13A1, F2, F2R, F2RL1,
F3, F5, F7, F8, F9, FAAP24, FABP1, FABP3, FABP4, FABP7, FADD, FADS1, FAF1, FAM20A, FAM53B, FANCC, FANCI, FANCL, FAP, FAS, FASLG, FASN, FBLIM1, FBLN5, FBN1,
FBP1, FBXO5, FCAMR, FCER1A, FCER2, FCGR2A, FCGR2B, FCGRT, FCHSD2, FCN2, FDCSP, FDPS, FDX1, FDX2, FECH, FEN1, FERMT1, FERMT2, FERMT3, FEZF1, FFAR4, FGA, FGB, FGD1, FGF12,
FGF2, FGF21, FGF23, FGF3, FGF4, FGF8, FGFR1, FGFR2, FGFR3, FGFR4, FGG, FH, FHIT, FIP1L1, FIS1, FLCN, FLG, FLNA, FLNB, FLT1, FLT3, FLT4, FMNL2, FMO1, FMO3,
FMO4, FMOD, FMR1, FN1, FNDC5, FOLR1, FOS, FOXA1, FOXA2, FOXC1, FOXE1, FOXF1, FOXG1, FOXL2, FOXM1, FOXN1, FOXO1, FOXO3, FOXP1, FOXP2, FOXP3, FPGS, FPGT, FPR1, FRAS1,
FRG1, FRK, FRMD7, FSHB, FSHR, FSTL3, FTO, FUBP1, FURIN, FUS, FUT6, FUT7, FXN, FXYD2, FXYD5, G3BP2, G6PD, GAA, GABRA1, GABRA2, GABRA3, GABRB2, GABRQ, GAD1, GADD45A,
GADD45G, GALK1, GALK2, GALNT1, GALNT3, GATA1, GATA2, GATA4, GATA6, GBA1, GBE1, GBP1, GC, GCG, GCH1, GCK, GCLC, GCM1, GCM2, GDF15, GDF3, GDF9, GDNF, GEMIN5, GFAP,
GFM2, GFPT1, GFRA1, GGH, GH1, GH2, GHR, GHRHR, GHRL, GHSR, GIP, GJA1, GJA3, GJA4, GJA5, GJA8, GJB1, GJB2, GJB3, GJB6, GK, GKN1, GLA, GLI1, GLI3,
GLO1, GLRA1, GLS, GLTP, GLUD1, GLUD2, GNA12, GNA13, GNAI3, GNAO1, GNAS, GNB3, GNLY, GNMT, GNRH2, GNRHR, GNS, GOLGA2, GOLM1, GOLPH3, GP2, GP6, GP9, GPBAR1, GPC3,
GPER1, GPI, GPIHBP1, GPLD1, GPR143, GPR17, GPR174, GPR31, GPR34, GPR50, GPS2, GPSM3, GPX1, GPX4, GRB14, GRB2, GREM1, GRIK2, GRIK4, GRIN2B, GRK2, GRK5, GRM1, GRM3, GRM5,
GRM7, GRN, GRP, GRPR, GSDMB, GSDME, GSK3B, GSN, GSR, GSTA1, GSTM1, GSTO2, GSTP1, GSTT1, GSTZ1, GTF2B, GTF2H5, GTF2IRD2, GUCA1A, GUCY1B1, GUCY2D, GXYLT1, GXYLT2, GYPB, GZMB,
H1-1, H19, H2AX, H2AZ1, HAL, HAMP, HAND1, HAO1, HAR1A, HAVCR1, HAX1, HBA1, HBA2, HBB, HBEGF, HBG1, HBG2, HCN2, HCN4, HCRT, HCRTR1, HDAC1, HDAC11, HDAC6, HDAC7,
HEPACAM, HES1, HEXA, HEXIM1, HFE, HGF, HHAT, HIC1, HIF1A, HIPK2, HK1, HLA-A, HLA-B, HLA-C, HLA-DPA1, HLA-DQA1, HLA-DQB1, HLA-DRB1, HLA-E, HLA-F, HLA-G, HLTF, HLX, HMCN1, HMGA1,
HMGA1P2, HMGA2, HMGB1, HMGB2, HMGCR, HMGXB4, HMOX1, HMOX2, HMX1, HNF1A, HNF4A, HNRNPA1, HNRNPK, HORMAD1, HOXA1, HOXA10, HOXB13, HOXB4, HOXC13, HOXD13, HP, HPGD, HPRT1, HPS1, HR,
HRAS, HRC, HRH4, HSD11B1, HSD11B2, HSD17B4, HSF1, HSF4, HSP90AA1, HSP90B1, HSPA1A, HSPA2, HSPA4, HSPA5, HSPA8, HSPB1, HSPB2, HSPB8, HSPD1, HSPG2, HTATIP2, HTR1A, HTR1B, HTR2A, HTR3A,
HTR3B, HTR3C, HTR4, HTRA1, HTRA3, HTT, HULC, HYAL1, IAPP, ICAM1, ICAM2, ICAM3, ICAM4, ID1, IDE, IDH1, IDH2, IDO1, IDO2, IDUA, IFI16, IFI44L, IFIH1, IFIT3, IFITM3,
IFNA1, IFNA2, IFNA5, IFNAR1, IFNAR2, IFNB1, IFNG, IFNK, IFNL1, IFNL3, IFNLR1, IFRD1, IGF1, IGF1R, IGF2, IGF2BP2, IGF2BP3, IGF2R, IGFALS, IGFBP1, IGFBP2, IGFBP3, IGFBP4, IGFBP5, IGFBP6,
IGFBP7, IGH, IKBKG, IKZF1, IKZF3, IL10, IL11, IL12B, IL12RB1, IL13, IL15, IL17A, IL17F, IL17RA, IL18, IL1A, IL1B, IL1R1, IL1R2, IL1RN, IL21, IL21R, IL22, IL23A, IL23R,
IL24, IL27, IL2RA, IL2RB, IL2RG, IL3, IL31, IL33, IL33R, IL34, IL36G, IL4, IL4R, IL5, IL5RA, IL6, IL6R, IL7, IL7R, IMPG2, ING5, INHA, INHBA, INHBB, INPP4A,
INPP5D, INS, INSC, INSIG2, INSL3, INSR, INSRR, IQGAP1, IQGAP2, IQGAP3, IQSEC1, IRAK1, IRAK2, IRF1, IRF5, IRF6, IRGM, IRS1, IRS2, IRS4, ISG15, ISL1, ITCH, ITGA1, ITGA2,
ITGA2B, ITGA3, ITGA4, ITGA5, ITGA6, ITGAM, ITGAV, ITGB1, ITGB2, ITGB3, ITGB4, ITGB5, ITIH1, ITLN1, ITM2A, ITPA, IVD, JAG1, JAG2, JAK2, JAK3, JPH2, JUN, JUNB, KALRN,
KANK1, KARS1, KAT2A, KAT2B, KAT6A, KAT6B, KCNA3, KCNH1, KCNH2, KCNH5, KCNJ11, KCNJ5, KCNJ6, KCNJ9, KCNK3, KCNMA1, KCNMB1, KCNN3, KCNN4, KCNQ1, KCNQ2, KCNQ4, KCNS1, KCNV2, KDM1A,
KDM5B, KDR, KEAP1, KEL, KERA, KHDRBS1, KIF11, KIF21A, KIF21B, KIF23, KIF2C, KIF5B, KIF7, KIR2DL2, KIR3DL1, KIR3DS1, KISS1, KIT, KITLG, KL, KLF10, KLF14, KLF15, KLF2, KLF4,
KLF5, KLF6, KLF9, KLHL1, KLK11, KLK13, KLK2, KLK3, KLKB1, KLRD1, KLRG1, KLRK1, KMO, KMT2A, KMT2E, KNG1, KPNA7, KPNB1, KRAS, KRT14, KRT18, KRT19, KRT20, KRT5, KRT6A,
KRT7, KRT74, KRT8, KRT9, L1CAM, L3HYPDH, L3MBTL2, LAMA2, LAMA5, LAMB1, LAMB3, LAMC1, LANCL2, LARGE1, LAT, LAX1, LBP, LBR, LCK, LCN1, LCN2, LCP1, LCP2, LDHA, LDLR,
LECT2, LEP, LEPQTL1, LEPR, LGALS1, LGALS13, LGALS3, LGALS8, LGALS9, LGI1, LHCGR, LHX3, LHX4, LIG3, LIG4, LIN28B, LINCMD1, LINGO1, LINGO2, LINS1, LIPA, LIPE, LIPG, LIPH, LITAF,
LLGL1, LMNA, LMNB1, LMNB2, LMO2, LMX1B, LNPEP, LOX, LOXL1, LOXL2, LPA, LPAR1, LPAR2, LPCAT3, LPIN1, LPXN, LRIG2, LRP1, LRP4, LRP5, LRP6, LRPAP1, LRRC4, LRRK1, LRRK2,
LRRTM1, LRTOMT, LSAMP, LST1, LTA, LTF, LY96, LYPD3, LYST, LYZ, LZTR1, MACC1, MACIR, MAD2L1, MAD2L2, MAF, MAGEA1, MAGEA10, MAGEA12, MAGEA2, MAGEA3, MAGEC2, MAGED1, MAL2, MAML2,
MAOA, MAOB, MAP1LC3A, MAP2, MAP2K1, MAP2K2, MAP3K12, MAP3K14, MAP3K4, MAP3K7, MAP4, MAPK1, MAPK14, MAPK3, MAPK8, MAPK9, MAPRE1, MAPT, MARCKS, MARF1, MARS1, MASP2, MAST2, MAT1A, MAT2A,
MATK, MB, MBD1, MBD2, MBD3, MBL2, MBP, MC1R, MC2R, MC4R, MCAM, MCFD2, MCL1, MCM10, MCOLN1, MCOLN3, MCPH1, MDC1, MDFIC, MDM2, MDS2, MECOM, MECP2, MED26, MEFV,
MEG3, MEN1, MERTK, MET, MFGE8, MFRP, MGAM, MGAT1, MGMT, MGP, MIB1, MICA, MICB, MID1, MIER1, MIF, MIF-AS1, MIP, MIR106A, MIR10A, MIR124-1, MIR126, MIR127, MIR133A1, MIR133B,
MIR137, MIR140, MIR142, MIR145, MIR146A, MIR149, MIR155, MIR16-1, MIR17, MIR182, MIR185, MIR190A, MIR195, MIR196A2, MIR196B, MIR200A, MIR200C, MIR203A, MIR205, MIR20A, MIR21, MIR210, MIR218-1, MIR22, MIR221,
MIR222, MIR223, MIR224, MIR23A, MIR24-1, MIR25, MIR27A, MIR29A, MIR30C2, MIR30E, MIR31, MIR328, MIR335, MIR34B, MIR34C, MIR4276, MIR499A, MIR539, MIR566, MIR9-1, MIR92B, MIR95, MIRLET7A3, MIRLET7C, MKI67,
MKS1, MLH1, MLLT11, MME, MMP1, MMP13, MMP14, MMP19, MMP2, MMP28, MMP3, MMP7, MMP9, MMUT, MOG, MPL, MPO, MPST, MPZ, MRAP, MRC1, MRC2, MRE11, MRPL13, MRPL3,
MSH2, MSH3, MSH6, MSMB, MSR1, MST1R, MT-ATP6, MT-CO2, MT-ND3, MT-TE, MT-TH, MT-TK, MT-TL1, MT-TW, MT1F, MTA1, MTAP, MTARC1, MTARC2, MTBP, MTDH, MTHFD1, MTHFR, MTMR14, MTMR2,
MTNR1A, MTNR1B, MTOR, MTR, MTRNR2L1, MTRNR2L10, MTRNR2L2, MTRNR2L3, MTRNR2L4, MTRNR2L5, MTRNR2L6, MTRNR2L7, MTRNR2L8, MTRNR2L9, MTRR, MTTP, MUC1, MUC16, MUC2, MUC4, MUC5AC, MUC5B, MUL1, MUSK, MUTYH,
MVK, MX1, MXI1, MYB, MYBPC1, MYBPC3, MYC, MYCN, MYD88, MYF5, MYH11, MYH16, MYH7, MYH9, MYL2, MYL3, MYL6B, MYLIP, MYLK4, MYO15A, MYO1A, MYO1C, MYO5A, MYO5C, MYO9B,
MYOC, MYOCD, MYOF, MYOT, MYT1L, MZF1, NAA10, NAA15, NAA50, NACA, NAF1, NAGS, NAIP, NAMPT, NANOG, NANOS1, NANOS2, NANOS3, NAT2, NBL1, NBN, NCAM1, NCF4, NCK1, NCK2,
NCOA3, NCOR1, NCOR2, NCR3, NCR3LG1, NDE1, NDRG1, NDRG2, NEDD4, NEDD4L, NEDD9, NEFL, NEK1, NEK2, NEK6, NEK8, NES, NEU2, NEUROG1, NEWENTRY, NEXN, NF1, NF2, NFATC1, NFATC4,
NFE2, NFE2L2, NFIA, NFIC, NFIX, NFKB1, NFYA, NGB, NGF, NGFR, NHERF1, NHS, NINJ2, NIPSNAP1, NKX2-1, NKX2-5, NLGN3, NLGN4X, NLK, NLRC3, NLRP12, NLRP2, NLRP3, NLRP7, NME2,
NME5, NMNAT1, NMNAT3, NNMT, NOBOX, NOD1, NOD2, NODAL, NOM1, NOS1, NOS1AP, NOS3, NOTCH1, NOTCH3, NOTCH4, NOTUM, NOX1, NOX4, NOX5, NOXA1, NOXO1, NPAT, NPC1, NPC2, NPHS2,
NPM1, NPPA, NPPB, NPPC, NPR1, NPR2, NPSR1, NPTX2, NPY, NPY1R, NQO1, NQO2, NR0B1, NR1H2, NR1H3, NR1H4, NR1I2, NR1I3, NR2C2AP, NR3C1, NR3C2, NR4A1, NR4A2, NR4A3, NR5A1,
NR5A2, NRAS, NRG1, NRP1, NRP2, NRROS, NSD1, NSFL1C, NSUN2, NTF3, NTMT1, NTN1, NTRK1, NTRK2, NUCB2, NUCLEOLIN, NUDT15, NUP107, NUP133, NUP160, NUP205, NUP98, OAT, OCA2, OCIAD1,
ODC1, OGA, OGFR, OGG1, OLFM3, OLR1, OPA1, OPHN1, OPRK1, OPRM1, OPTN, ORAI1, ORC1, OS9, OSR1, OSTM1, OTC, OTSC5, OTUB2, OTUD7B, OXSR1, OXT, OXTR, P2RX1, P2RX4,
P2RX7, P2RY1, P2RY10, P2RY12, P2RY2, P3H1, PABPN1, PADI2, PADI6, PAEP, PAH, PALB2, PANK2, PAPPA, PAPPA2, PARD6G, PARK7, PARP1, PAWR, PAX2, PAX5, PAX6, PAX8, PAX9, PCA3,
PCBD1, PCBP2, PCCA, PCGEM1, PCID2, PCK1, PCNA, PCOLCE, PCSK9, PDCD1, PDCD10, PDCD4, PDCD5, PDE10A, PDE5A, PDE6B, PDE6D, PDE7B, PDF, PDGFA, PDGFRA, PDGFRB, PDIA2, PDIA3, PDIA4,
PDK2, PDLIM4, PDPK1, PDPN, PDZD2, PDZK1, PEA15, PEBP1, PECAM1, PEPD, PER1, PER2, PER3, PEX11B, PEX14, PEX19, PEX5, PF4, PGF, PGGT1B, PGK1, PGR, PGRMC1, PHEX, PHF6,
PHKA2, PHLDA2, PHLPP1, PHOX2A, PHOX2B, PHPT1, PIAS4, PICALM, PICK1, PIGK, PIGR, PIK3C2A, PIK3CA, PIK3CB, PIK3CD, PIK3CG, PIK3R1, PIK3R2, PIKFYVE, PIN1, PINK1, PIP, PIPSL, PIR, PITPNM3,
PITX1, PITX2, PITX3, PIWIL1, PKD1, PKD2, PKHD1, PKLR, PKM, PKP4, PLA2G4A, PLA2G6, PLAT, PLAU, PLAUR, PLCB1, PLCE1, PLCZ1, PLD1, PLD2, PLEC, PLEK, PLEKHG3, PLEKHO1, PLG,
PLIN3, PLK1, PLK2, PLN, PLP1, PLPP1, PLPP6, PLSCR1, PLVAP, PMAIP1, PML, PMP22, PMS2, PMVK, PNKP, PNMT, PNP, PNPLA3, PNPLA6, POLA1, POLB, POLD2, POLD3, POLE, POLG,
POLG2, POLR1G, POLRMT, POMC, POMT2, PON1, PON3, POSTN, POU1F1, POU2F1, POU4F2, POU4F3, POU5F1, PPARA, PPARD, PPARG, PPARGC1A, PPIA, PPIB, PPID, PPM1D, PPOX, PPP1CA, PPP1R2, PRDM16,
PRDM5, PRDX2, PRDX6, PREP, PRG2, PRG4, PRKAA1, PRKAB1, PRKACA, PRKACB, PRKAG3, PRKAR1A, PRKCA, PRKCD, PRKCE, PRKCI, PRKCQ, PRKCZ, PRKD1, PRKDC, PRKG1, PRKRA, PRL, PRLR, PRM1,
PRM2, PRNP, PROC, PROK1, PROKR1, PROM1, PROS1, PROZ, PRPF19, PRPF31, PRPF8, PRPH2, PRPS1, PRRC2A, PRRT2, PRSS21, PRTN3, PSAP, PSCA, PSEN1, PSENEN, PSG1, PSIP1, PSKH1, PSKH2,
PSMB11, PSMB9, PSMD9, PSME1, PSPH, PTBP1, PTCH1, PTEN, PTGDR2, PTGDS, PTGER1, PTGER2, PTGER4, PTGFRN, PTGIR, PTGS1, PTGS2, PTH, PTH1R, PTHLH, PTK2, PTN, PTP4A3, PTPN1, PTPN11,
PTPN2, PTPN22, PTPN3, PTPN6, PTPN9, PTPRC, PTPRD, PTPRG, PTPRQ, PTTG1, PTTG1IP, PTX3, PXT1, PYCARD, QKI, QPCT, QSOX1, RAB11B, RAB11FIP3, RAB14, RAB1A, RAB1B, RAB27A, RAB2A, RAB40AL,
RAB5A, RAC1, RAC3, RAD21, RAD50, RAD51, RAD51C, RAD52, RAD54L, RAF1, RAG1, RALA, RALB, RALBP1, RAMP1, RANBP2, RAP1A, RAP1GAP2, RAPGEF1, RAPGEF3, RAPSN, RARA, RARB, RARG, RASGRF1,
RASGRP1, RASSF1, RASSF10, RB1, RB1CC1, RBL2, RBM17, RBM5, RBP4, RCAN1, RCC1, RCOR1, RCVRN, RECQL, RELA, RELN, REN, REPS2, RER1, REST, RET, RETN, REV1, REV3L, RGCC,
RGS17, RGS4, RGS6, RGS9, RGS9BP, RHAG, RHBG, RHCG, RHD, RHOA, RHOB, RHOC, RIGI, RIPK1, RLN1, RLN2, RNASE1, RNASE2, RNASE3, RNASE7, RNF112, RNF2, RNGTT, RNH1, RNLS,
ROBO1, ROBO3, ROCK1, ROMO1, ROR2, ROS1, RP1, RP2, RPA4, RPE65, RPGR, RPGRIP1, RPGRIP1L, RPN2, RPS12, RPS19BP1, RPS26, RPS6KA3, RRAD, RRAS2, RREB1, RRM1, RS1, RSAD2, RTL1,
RTN1, RTN4, RUMY1, RUNX1, RUNX1T1, RUNX2, RUVBL1, RUVBL2, RXFP2, RXRA, RYR1, RYR2, RYR3, S100A1, S100A10, S100A4, S100A7, S100A8, S100A9, S100B, S100P, S1PR1, S1PR5, SAA1, SAA2,
SAA4, SACK1H, SALL4, SAMSN1, SAT1, SATB1, SATB2, SBDS, SBF2, SCARB1, SCD5, SCG5, SCGB1A1, SCGB1D2, SCGB3A1, SCN1A, SCN3B, SCN4A, SCN4B, SCN5A, SCNN1A, SCNN1B, SCNN1G, SCP2, SCT,
SDCBP, SDCBP2, SDHA, SDHB, SDHC, SDHD, SEC23B, SELE, SELENON, SELENOP, SELL, SELPLG, SEMA3A, SEMA4D, SEMA6B, SEPTIN9, SERPINA1, SERPINA12, SERPINA6, SERPINA7, SERPINB5, SERPINC1, SERPINE1, SERPINF1, SERPING1,
SERPINI1, SEZ6L, SFN, SFRP1, SFRP2, SFTPB, SFTPC, SFTPD, SGCE, SGCG, SGK1, SH2D4A, SH3BGRL, SH3BP2, SHANK3, SHC1, SHH, SHMT1, SHOX, SIGLEC14, SIGLEC5, SIGLEC8, SIRT1, SIRT2, SIRT3,
SIRT6, SKP2, SLC10A2, SLC11A2, SLC15A1, SLC16A1, SLC16A2, SLC18A2, SLC18A3, SLC19A1, SLC19A2, SLC1A3, SLC22A1, SLC22A12, SLC22A6, SLC22A9, SLC23A1, SLC23A2, SLC24A2, SLC25A1, SLC25A13, SLC25A22, SLC26A3, SLC26A4, SLC26A5,
SLC2A1, SLC2A12, SLC2A2, SLC2A3, SLC2A4, SLC2A9, SLC30A2, SLC30A8, SLC34A1, SLC34A3, SLC36A1, SLC38A4, SLC39A4, SLC39A6, SLC39A8, SLC3A1, SLC3A2, SLC40A1, SLC44A1, SLC45A2, SLC45A3, SLC46A1, SLC4A1, SLC4A11, SLC4A4,
SLC4A7, SLC52A1, SLC5A1, SLC5A5, SLC5A6, SLC6A10P, SLC6A3, SLC6A4, SLC6A8, SLC7A5, SLC9A1, SLCO1B1, SLITRK1, SLPI, SMAD1, SMAD3, SMAD4, SMAD9, SMARCA1, SMARCA5, SMARCAL1, SMC1A, SMN1, SMPD1, SMPD3,
SMTN, SMURF1, SNAI1, SNAP25, SNAPIN, SNAR-E, SNCA, SNCG, SNRPA, SNTB2, SNTN, SOAT1, SOCS1, SOCS2, SOCS3, SOCS7, SOD1, SOD2, SOD3, SOS1, SOST, SOSTDC1, SOX11, SOX14, SOX2,
SOX4, SOX5, SOX6, SOX9, SP1, SP100, SP110, SP2, SP3, SP4, SP7, SPAG9, SPARC, SPART, SPAST, SPATA16, SPATA7, SPATC1, SPDEF, SPECC1L, SPG11, SPG7, SPHK1, SPHKAP, SPINK5,
SPINT1, SPOP, SPP1, SPPL3, SPRED1, SPRY2, SPTLC1, SQOR, SQSTM1, SRA1, SRC, SRCIN1, SRD5A2, SREBF1, SREBF2, SRF, SRPX, SRPX2, SRSF3, SS18, SSTR1, SSTR2, SSTR5, SSX2, ST14,
ST2, ST3GAL5, ST8SIA4, STAT1, STAT2, STAT3, STAT4, STAT5A, STAT5B, STC1, STIL, STIM1, STK11, STUB1, STX1B, STX4, STXBP1, STXBP2, STXBP3, STYK1, SUB1, SUFU, SULT1C2, SULT1C3, SULT1E1,
SULT4A1, SUMO1, SUMO3, SUN2, SUSD6, SVIL, SYF2, SYK, SYNE1, SYP, TAC1, TAC4, TACR1, TACSTD2, TAF1, TAF1A, TAF4B, TAGLN, TAL1, TAP1, TAP2, TARBP2, TARDBP, TAS1R3, TAT,
TAX1BP3, TBC1D14, TBC1D20, TBC1D22A, TBCD, TBK1, TBP, TBX1, TBX19, TBX2, TBX20, TBX21, TBX5, TBX6, TBXA2R, TBXAS1, TBXT, TCERG1, TCF12, TCF3, TCF4, TCF7L2, TCN2, TCOF1, TCTN2,
TDP2, TDRD1, TEAD1, TEC, TECTA, TEK, TEKT2, TERC, TERF2IP, TERT, TF, TFAM, TFAP4, TFB2M, TFE3, TFF1, TFF3, TFPI2, TFR2, TFRC, TG, TGFB1, TGFB1I1, TGFB2, TGFBI,
TGFBR1, TGFBR2, TGFBR3, TGIF1, TGM2, TH, THAP1, THBD, THBS1, THBS3, THOC1, THRA, THRB, TIGAR, TIMM17B, TIMP1, TIMP4, TJP1, TJP2, TLN1, TLR1, TLR2, TLR3, TLR4, TLR5,
TLR6, TLR7, TLR8, TLR9, TMEM106B, TMEM126A, TMEM132D, TMEM14A, TMEM245, TMEM259, TMEM39A, TMEM67, TMLHE, TMPRSS2, TMPRSS4, TMSB10, TMSB4X, TNF, TNFAIP3, TNFRSF10A, TNFRSF10B, TNFRSF10C, TNFRSF11A, TNFRSF11B, TNFRSF12A,
TNFRSF13C, TNFRSF17, TNFRSF1A, TNFRSF1B, TNFRSF4, TNFRSF8, TNFRSF9, TNFSF10, TNFSF11, TNFSF12, TNFSF13, TNFSF13B, TNFSF15, TNFSF4, TNFSF9, TNKS, TNNI2, TNNI3, TNNT2, TOP1, TOP2A, TOP2B, TOR1A, TP53, TP53BP1,
TP63, TP73, TPH1, TPH2, TPK1, TPM1, TPM2, TPM3, TPMT, TPO, TPP1, TPR, TPST1, TPST2, TRAF2, TRAF4, TRAF6, TRAP1, TRBV6-2, TREM2, TRIB3, TRIM13, TRIM21, TRIM25, TRIM27,
TRMT10A, TRNT1, TRPA1, TRPC3, TRPM1, TRPM3, TRPM4, TRPM6, TRPM8, TRPS1, TRPV1, TRPV2, TRPV3, TRPV4, TRPV6, TSC2, TSHB, TSHR, TSLP, TSPAN1, TSPAN12, TSPO, TSPYL5, TSR2, TSSK6,
TTN, TTPA, TTR, TUBA4A, TUBB, TUBB2A, TUBB3, TUBB4A, TUBG1, TUBG2, TUSC3, TWIST1, TWNK, TXLNG, TXNDC5, TXNIP, TXNL1, TXNRD1, TYK2, TYMP, TYMS, TYROBP, TYRP1, UBAP1, UBD,
UBE2A, UBE2I, UBE3A, UBR7, UBTF, UBXN7, UCHL1, UCP2, UCP3, UGCG, UGT1A, UGT1A1, UGT1A6, UGT1A9, UGT2A3, UGT2B7, ULBP1, ULBP2, ULBP3, ULK2, ULK3, ULK4, UNC13A, UNC13D, UNC5B,
UNG, UPB1, UPK1B, USE1, USF1, USF2, USH1C, USP13, USP19, USP22, USP24, USP40, USP42, USP7, VAPB, VARS1, VASH1, VASH2, VASP, VAV1, VAX1, VCAM1, VCAN, VCP, VCX3A,
VDAC1, VDR, VEGFA, VEGFC, VEGFD, VHL, VIM, VIP, VIPR1, VIPR2, VKORC1, VPS25, VRK1, VSNL1, VSTM2L, VSX1, VTCN1, VTN, VWA2, VWF, WARS1, WAS, WASHC5, WDR3, WDR36,
WFDC2, WFS1, WNK1, WNK2, WNT1, WNT10A, WNT10B, WNT2B, WNT4, WNT5A, WRN, WSB2, WT1, WWC1, WWP1, WWP2, WWTR1, XBP1, XCE, XCR1, XDH, XIAP, XPC, XRCC1, XRCC3,
XRCC4, XYLT2, YAP1, YARS1, YARS2, YBX1, YBX2, YWHAE, YWHAH, YWHAZ, YY1, ZAP70, ZBTB16, ZBTB33, ZBTB34, ZBTB7A, ZC3H12A, ZDHHC8, ZEB1, ZEB2, ZFP36, ZFYVE16, ZHX1, ZIC1, ZIC4,
ZMIZ1, ZNF202, ZNF268, ZNF280D, ZNF462, ZNF582
